Organism: Canis lupus familiaris
Source: Gene Ontology annotations
Aspect: biological process
Evidence codes: IEA electronic annotation

Genes annotated directly (3):
- SLC28A3 (solute carrier family 28 member 3): involved in, IEA
- SLC29A1 (solute carrier family 29 member 1): involved in, IEA
- SLC29A2 (solute carrier family 29 member 2): involved in, IEA

Further genes annotated to more specific terms (13):
A0A8I3MH62 A0A8I3MH80 LOC486151 SLC19A2 SLC19A4 SLC22A1 SLC22A2 SLC25A19 SLC25A33 SLC25A36 SLC29A3 SLC44A4 SLC47A1

GO term: pyrimidine-containing compound transmembrane transport
The process in which a pyrimidine-containing compound is transported across a membrane. A pyrimidine-containing compound is any compound that contains pyrimidine or a formal derivative thereof.
Identifier: GO:0072531
Synonyms: pyrimidine-containing compound membrane transport
Parent terms: is a transmembrane transport; is a nitrogen compound transport
Child terms with annotated genes: uridine transmembrane transport (6); thiamine transmembrane transport (8); pyrimidine nucleobase transmembrane transport (3); pyrimidine nucleotide import into mitochondrion (2)
